Phenotype: curly
Species: Caenorhabditis elegans
Database: WormBase phenotype annotations
Description: Animals exhibit a greater number of bends in their body compared to control. C. elegans posture assumes more than a single sine wave.
Identifier: WBPhenotype:0001329
Parent terms: is a body posture variant

Genes whose perturbation gives this phenotype (10):
- C25D7.19: (allele) WB:WBVar00143591
- C01G10.20: (allele) WB:WBVar00143591
- unc-33 (Amidohydrolase-related domain-containing protein;Protein unc-33): (allele) WB:WBVar00143034
- unc-1 (Band 7 domain-containing protein;Protein unc-1): (allele) WBPaper00000914
- unc-51 (Serine/threonine-protein kinase unc-51): (allele) WB:WBVar00143154
- unc-44 (AO66 ankyrin;Ankyrin-2;Trans-sialidase;UNC-44;ZU5 domain-containing protein): (allele) WB:WBVar00143148
- unc-76 (MitMem_reg domain-containing protein;UNC-76): (allele) WB:WBVar00143591
- unc-70 (Spectrin beta chain): (allele) WBPaper00000914
- let-409: (allele) WB:WBVar00242076
- let-421: (allele) WB:WBVar00242175
